Organism: Homo sapiens
Source: Orphanet rare diseases and associated genes

Associated genes (1):
- B2M (beta-2-microglobulin): disease-causing germline mutation(s), PMID:22693999

Disease: Variant ABeta2M amyloidosis
A rare form of amyloidosis characterized by accumulation and extensive visceral deposition of an amyloidogenic variant of beta 2 microglobulin leading to progressive gastrointestinal dysfunction, Sjögren syndrome and autonomic neuropathy.
Identifier: ORPHA:314652
Parent terms: is a Hereditary amyloidosis; is a ABeta2M amyloidosis
